# PRKCQ (protein kinase C theta)

Organism: Homo sapiens
Source: KEA3, HIPPIE library
Content: binding partners from HIPPIE

Interacting proteins (61):
ACTB, ACTG1, AKT1, ALK, BCL10, BTK, C2CD2L, CARD11, CASP3, CBL, CD28, CHUK, CISH, CYTH3, DEF6, F11R, FYB1, FYN, GLRX3, GRM5, HABP4, HSF1, HSP90AA1, HSP90AB1, ICAM3,
IKBKB, IKBKG, IRS1, JAM2, JAM3, JUND, KCNA5, LCK, LCP2, LYN, MALT1, MAP3K7, MAPK3, MAPK9, MARK3, MEF2A, MSN, NFE2L2, PDPK1, PKM, PLCG1, PRKCD, PRKCH, PRKCQ, PRKCZ,
RASGRP3, SELL, SRC, STK39, TAL1, VAV1, VCAM1, WIPF1, YWHAG, YWHAQ, ZNF24
